Organism: Homo sapiens
Source: DGIdb

Targets (20):
- ADAMTSL4-AS1 (ADAMTSL4 antisense RNA 1): NCI
- ARNT (aryl hydrocarbon receptor nuclear translocator): NCI
- BIRC5 (baculoviral IAP repeat containing 5): NCI
- CD86 (CD86 molecule): NCI
- CSF2 (colony stimulating factor 2): NCI
- DDIT3 (DNA damage inducible transcript 3): NCI
- DKK1 (dickkopf Wnt signaling pathway inhibitor 1): NCI
- FAS (Fas cell surface death receptor): NCI
- GJA1 (gap junction protein alpha 1): NCI
- HIF1A (hypoxia inducible factor 1 subunit alpha): NCI
- HSPB2 (heat shock protein family B (small) member 2): NCI
- IL2 (interleukin 2): NCI
- IL6R (interleukin 6 receptor): NCI
- MAPK10 (mitogen-activated protein kinase 10): NCI
- MYC (MYC proto-oncogene, bHLH transcription factor): NCI
- PIK3CB (phosphatidylinositol-4,5-bisphosphate 3-kinase catalytic subunit beta): NCI
- PSMD4 (proteasome 26S subunit ubiquitin receptor, non-ATPase 4): NCI
- PSMD7 (proteasome 26S subunit, non-ATPase 7): NCI
- TGFB1 (transforming growth factor beta 1): NCI
- XIAP (X-linked inhibitor of apoptosis): NCI

Compound: PROTEASOME INHIBITOR
